De Sanctis-Cacchione syndrome
Saccharomyces cerevisiae S288C, Alliance of Genome Resources disease annotations

A xeroderma pigmentosum characterized by xeroderma pigmentosum, short stature, intellectual disabilities, and progressive neurologic degeneration.

Identifier: DOID:0112158
Synonyms: Desanctis-Cacchione Syndrome; xeroderma pigmentosum, mental deficiency, dwarfism, and gonadal hypoplasia; xeroderma pigmentosum with neurologic manifestation; xerodermic idiocy of de Sanctis and Cacchione
Parent terms: is a xeroderma pigmentosum; is a intellectual disability; is a hypogonadism; is a Dwarfism
Evidence codes: IEA electronic annotation

Associated genes (1):
- RAD26 (DNA-dependent ATPase RAD26): implicated via orthology, IEA based on ERCC6 (Hsa)
